Organism: Homo sapiens
Source: miEAA, GO Annotations indirect mature

microRNAs (18):
hsa-miR-194-3p, hsa-miR-3153, hsa-miR-3688-5p, hsa-miR-3689d, hsa-miR-4264, hsa-miR-4470, hsa-miR-4668-5p, hsa-miR-4796-3p, hsa-miR-4797-3p, hsa-miR-5693, hsa-miR-6134, hsa-miR-6733-5p, hsa-miR-6739-5p, hsa-miR-676-5p, hsa-miR-6815-5p, hsa-miR-6851-5p, hsa-miR-6865-5p, hsa-miR-7847-3p

microRNA set: CAAX-box protein maturation (GO:0080120)
